Gene list: chc-1
Organism: Caenorhabditis elegans
Source: WormEnrichr library PPI Hubs BioGRID 2018
Set type: interaction partners of the named gene

Genes (16):
- csn-2 (COP9 signalosome complex subunit 2)
- npp-1 (Nucleoporin Nup54 alpha-helical domain-containing protein)
- ehs-1 (Eps15 (endocytosis protein) Homologous Sequence)
- zyg-1 (putative serine/threonine-protein kinase zyg-1)
- vbh-1 (RNA helicase)
- vps-52 (Vacuolar protein sorting-associated protein 52 homolog)
- dlc-1 (Dynein light chain 1, cytoplasmic)
- uaf-1 (Splicing factor U2AF 65 kDa subunit)
- K06H7.1 (uncharacterized protein)
- rpa-2 (Replication protein A C-terminal domain-containing protein)
- npp-7 (RanBP2-type domain-containing protein)
- trp-2 (Transient receptor ion channel domain-containing protein)
- itsn-1 (Intersectin-1;SH3 domain-containing protein)
- sas-4 (Spindle assembly abnormal protein 4)
- hgrs-1 (Hepatocyte growth factor-regulated tyrosine kinase substrate)
- chc-1 (putative clathrin heavy chain 1)
